Lung_not_cancer_Harvey06_11genes
Homo sapiens, GeneSigDB

Table 2. Examples of genes differentially expressed in the small airway epithelium in nonsmokers and smokers in functional categories that are relevant for the pathogenesis of COPD

Tissue: Lung not cancer
Study organism: Human
Platform: Affymetrix human genome U133 (HG-U133A and HG-133B)
Source paper: PMID 17115125, Table21

Genes (11):
ADH7, AKR1B10, AKR1C3, ALDH3A1, CX3CL1, CYP1B1, GADD45B, GPX2, NQO1, PIR, UCHL1
